Organism: Caenorhabditis elegans
Source: Alliance of Genome Resources disease annotations
Evidence codes: IEA electronic annotation

Associated genes (21):
- daf-2 (Insulin-like receptor subunit beta;Protein kinase domain-containing protein;receptor protein-tyrosine kinase): marker via orthology, IEA based on Insr (Rno)
- gab-1 (Gamma-aminobutyric acid receptor subunit beta): marker via orthology, IEA based on Gabrb1 (Rno)
- gdh-1 (Glutamate dehydrogenase): marker via orthology, IEA based on Glud1 (Rno)
- glr-1 (Glutamate receptor 1): marker via orthology, IEA based on Gria1 (Rno)
- glr-2 (Glutamate receptor 2): marker via orthology, IEA based on Gria1 (Rno)
- glr-3 (Glutamate receptor ionotropic, kainate glr-3): marker via orthology, IEA based on Gria1 (Rno)
- gspd-1 (Glucose-6-phosphate 1-dehydrogenase): marker via orthology, IEA based on G6pd (Rno)
- hif-1 (Hypoxia-inducible factor 1;PAS domain-containing protein): marker via orthology, IEA based on Hif1a (Rno)
- lgc-36 (Ligand-Gated ion Channel): marker via orthology, IEA based on Gabra1 (Rno)
- lgc-37 (Ligand-Gated ion Channel): marker via orthology, IEA based on Gabra1 (Rno), Gabrg2 (Rno)
- pgp-1 (Multidrug resistance protein pgp-1): marker via orthology, IEA based on Abcb1b (Rno)
- pgp-12 (P-GlycoProtein related): marker via orthology, IEA based on Abcb1b (Rno)
- pgp-14 (P-glycoprotein 14): marker via orthology, IEA based on Abcb1b (Rno)
- pgp-2 (ABC-type xenobiotic transporter): marker via orthology, IEA based on Abcb1b (Rno)
- pgp-3 (Multidrug resistance protein pgp-3): marker via orthology, IEA based on Abcb1b (Rno)
- pgp-4 (P-GlycoProtein related): marker via orthology, IEA based on Abcb1b (Rno)
- pgp-5 (P-GlycoProtein related): marker via orthology, IEA based on Abcb1b (Rno)
- pgp-6 (P-GlycoProtein related): marker via orthology, IEA based on Abcb1b (Rno)
- pgp-7 (P-GlycoProtein related): marker via orthology, IEA based on Abcb1b (Rno)
- pgp-8 (P-GlycoProtein related): marker via orthology, IEA based on Abcb1b (Rno)
- pgp-9 (P-GlycoProtein related): marker via orthology, IEA based on Abcb1b (Rno)

Further genes annotated to more specific terms (4):
gfm-1, hmg-5, T18D3.9, ZK470.1

Disease: hepatic encephalopathy
A brain disease that is characterized by loss of brain function, the occurrence of confusion, altered level of consciousness, and coma that results when the liver is unable to remove toxins from the blood.
Identifier: DOID:13413
Synonyms: Fulminant Hepatic Failure with Cerebral Edema; Hepatic Stupor; Hepatocerebral Encephalopathy; Portal Systemic Encephalopathy; portosystemic encephalopathy
Parent terms: is a syndrome; is a Metabolic Brain Diseases; is a Liver Failure; is a brain disease
Child terms with annotated genes: mitochondrial DNA depletion syndrome 3 (2); mitochondrial DNA depletion syndrome 15 (1); combined oxidative phosphorylation deficiency 1 (1)
